Relations of Homo sapiens CDK1 in MSigDB transcription factor motif sets, through Pathway Commons

CDK1 has its expression controlled by E2F1 [PMID 7623816, 7929342, 9192872, 10766737, 11959842, 15510213]; E2F4 [PMID 7623816, 7929342, 9192872, 10766737, 11959842, 15510213]; HNF1A; LEF1; RB1; SP1; TCF4; TFDP1 [PMID 7623816, 7929342, 9192872, 10766737, 11959842, 15510213]; TFDP2 [PMID 7623816, 7929342, 9192872, 10766737, 11959842, 15510213].